Organism: Caenorhabditis elegans
Source: Alliance of Genome Resources disease annotations
Evidence codes: IEA electronic annotation

Associated genes (1):
- chin-1 (Chimerin 2): implicated via orthology, IEA based on CHN1 (Hsa)

Disease: Duane retraction syndrome 2
A Duane retraction syndrome that has material basis in heterozygous mutation in the CHN1 gene on chromosome 2q31.
Identifier: DOID:0061028
Synonyms: CHN1-RELATED CONDITION; Duane retraction syndrome type 2; Duane syndrome type 2; DURS2
Parent terms: is a autosomal dominant disease; is a Duane retraction syndrome
